PMC7668098-pnas.2011884117.sd12.xlsx-downregulated DE genes-GABA RNA Rh-down-DE Genes
Homo sapiens, Enrichr library Rummagene signatures

Study: PMC7668098
Set type: gene sets mined from supplementary tables of open-access papers
Resource: https://rummagene.com/

Labelled down (826):
AAAS, ABCA12, ABCB8, ABCG8, ABRACL, ACAA1, ACAD11, ACAD9, ACOT1, ACOT12, ACOT2, ACP6, ADAM20, ADAMTS19, ADAMTS7, ADAMTSL2, ADAT1, ADGRA3, ADHFE1, ADI1, AIFM2, AK9, AKNA, AKR1B1, AKR7A2,
AKR7A3, AKR7L, AKT2, AKT3, ALDH1B1, ALS2CL, AMER3, ANKLE1, ANKRD16, ANKRD37, ANKRD45, ANKRD7, ANXA4, ANXA7, AOX1, APC2, APOL1, APOL2, AR, ARAP1, ARHGAP18, ARHGAP19, ARHGAP24, ARHGAP27, ARHGEF15,
ARHGEF28, ARMC5, ARPC1A, ASAH2, ASAP3, ASB8, ASIC3, ASPDH, ASS1, ATAD3A, ATAD3B, ATAD3C, ATF7, ATG12, ATP10D, ATP5IF1, ATP6V1E2, ATP6V1F, ATP8B4, ATXN7L3, AVEN, B3GALT9, B3GAT2, B4GALNT1, B4GALNT3,
BACE2, BAG3, BAHCC1, BAIAP2L1, BBLN, BCO2, BDH1, BET1, BFSP1, BIRC3, BPHL, BRD3OS, BRICD5, BTD, BTG1, C1QTNF6, C2CD4C, C5, CALCOCO1, CALY, CAP1, CAP2, CAPN1, CAPN10, CAPN13,
CASQ1, CASTOR2, CASTOR3P, CBR4, CCDC137, CCDC14, CCDC152, CCDC175, CCDC43, CCDC78, CCDC81, CCDC85B, CCDC87, CCDC93, CCNA1, CCNB1IP1, CD24, CD274, CDC25B, CDC34, CDHR1, CDR2, CEACAM19, CEBPZOS, CEND1,
CENPP, CEP128, CFAP161, CFAP44, CFAP47, CHAF1A, CHGB, CHRNA4, CIAO1, CILP, CKAP2, CKMT2, CKS2, CLHC1, CLMN, CLSPN, CLYBL, CMPK2, CMSS1, CNKSR1, CNTN3, COA5, COA7, COBLL1, COIL,
COL18A1, COL23A1, COL26A1, COL28A1, COL6A1, COL7A1, COLGALT2, COMMD2, COX15, COX17, COX4I1, COXFA4L2, CPNE9, CRAT, CRELD2, CRHR2, CROCC, CRYAB, CRYGS, CRYL1, CSTB, CTH, CTSZ, CUZD1, CXCL12,
CXCL16, CYB561, CYP1A1, CYP26A1, CYP2E1, CYTH1, DACH2, DAW1, DCAF8L1, DCAF8L2, DCAKD, DCDC2, DCK, DDRGK1, DDT, DDTL, DDX19A, DEPDC1, DHCR7, DHX34, DHX37, DKK1, DMC1, DNAAF1, DNAH1,
DNAH10, DNAH11, DNAH2, DNAH7, DNAJA4, DNAJC12, DNAJC21, DNAJC5G, DNASE1, DPP4, DRC9, DRD3, DSCC1, DSE, DSP, DTX2, DTX3, DUS1L, DZIP1L, EAF2, ECHDC2, EDNRA, EEF2K, EEF2KMT, EFCAB10,
EFCAB6, EFHD2, EGFL7, EHHADH, EIF3C, EIF3CL, ELAVL3, ELP5, EMC2, EMC4, ENDOV, ENGASE, ENOX2, ENTREP1, EOLA1, EOLA2, EPS8L2, ERBB2, ERCC1, FADS6, FAM107B, FAM110B, FAM163B, FAM167A, FAM174A,
FAM227A, FAM229B, FAM50A, FAM86B1, FAM86B2, FBLN5, FBXL12, FBXO40, FBXO44, FBXW12, FBXW5, FDPS, FFAR4, FGF17, FICD, FKBP2, FLACC1, FLNC, FLOT1, FRZB, FSD1, FUZ, FXYD7, FZD5, FZD6,
GAA, GALR1, GAS2, GAS6, GATD1, GCA, GCDH, GDF10, GDF11, GINM1, GLIPR1L2, GLIS1, GLT8D2, GNPTG, GOLGA7B, GOLT1B, GPR179, GPX4, GREB1, GRINA, GTPBP6, GUSB, H3-3A, H3-5, HAGH,
HARS1, HAS1, HAUS3, HCN2, HCN3, HEATR4, HELB, HEMK2, HEXIM2, HIGD2A, HIGD2B, HMGB1, HMGB2, HMGCLL1, HMGCS1, HOMER3, HOOK2, HPS1, HSPA1L, HSPB3, HSPB8, IFIT1, IFIT1B, IGF2BP2, IGF2BP3,
IKBKE, IL16, IL17RC, IL17RE, IMPG2, INCENP, ING5, INSIG1, IQCH, IQCN, IRAK2, ISG15, ITGA1, ITGA3, ITGA7, ITGA8, ITGAX, JAK1, JHY, JPH3, KAT8, KCNA5, KCNH7, KCNJ9, KCNQ4,
KCTD19, KIF15, KITLG, KLF13, KLF8, KNSTRN, KXD1, L3HYPDH, LDB2, LEPR, LGALS3BP, LGR5, LHFPL2, LHPP, LIMA1, LMO3, LMOD3, LPXN, LRRC1, LRRC23, LRRC3, LRRC56, LRRK1, LRRN3, LSP1,
LTBP4, LY6E, MAMDC2, MAPK12, MASTL, MATCAP1, MAX, MCCC2, MCHR1, MCM3, MCM7, MCOLN2, MDFIC, MED6, MELTF, MEOX2, MEPE, METTL24, MKKS, MKNK1, MLH1, MLXIPL, MLYCD, MMP15, MMP23B,
MOB3A, MON1B, MOSMO, MOXD1, MPND, MPRIP, MRAP2, MRNIP, MRPL10, MRPL23, MRPS23, MRPS30, MSANTD4, MSL1, MSMO1, MSTN, MTBP, MTFR1, MTG1, MTR, MX1, MX2, MXD3, MYB, MYBPC1,
MYCN, MYH11, MYH3, MYH9, MYO1B, MYO1E, MYRFL, N4BP3, NAAA, NABP2, NAPRT, NARF, NDUFS5, NDUFV1, NEB, NECAB2, NFYC, NINL, NIPSNAP3A, NIPSNAP3B, NLRP14, NMT2, NOL3, NOMO1, NOMO2,
NOMO3, NOS2, NOX4, NOXA1, NPNT, NPPC, NQO2, NR1H3, NRSN2, NSL1, NT5C, NTAQ1, NUDT10, NUDT11, NUDT2, NUDT22, NUDT7, NUP42, NXN, OBSCN, OMA1, OPN3, OR2L2, OR2L3, OR2L5,
OR2L8, OTOGL, OTULINL, PAH, PAIP2, PAQR4, PARD6A, PARK7, PARP16, PARP2, PARP3, PARPBP, PCNT, PCSK6, PCTP, PDAP1, PDE6B, PDK2, PDLIM7, PDPN, PDXK, PDZD4, PERP, PET117, PHLDA1,
PHPT1, PHYKPL, PI15, PICK1, PILRB, PISD, PIWIL4, PKD1L1, PKD1L3, PLA2R1, PLAAT5, PLCD1, PLSCR1, PMVK, PNCK, PODXL, POLE, POLN, POLR2J, POLR2J2, POLR2J3, POM121, POM121B, POM121C, POMP,
POPDC2, PPP1R3D, PRCP, PRDX1, PRELID2, PRKAA1, PRKD2, PRKRIP1, PRLHR, PROSER3, PRRX1, PSME2, PSMG2, PTGES2, PTGES3L, PTGR1, PTGS2, PTP4A3, PTPN18, PTPRH, PWWP2B, QRICH2, QTRT1, RAB11B, RAB17,
RAB37, RAB3IL1, RAB3IP, RAB40A, RAB40AL, RAB40B, RAB8A, RABEPK, RABGGTA, RAD18, RAD50, RAD54L, RALB, RASD2, RASGEF1C, RASSF4, RBM11, RBM47, RBM6, RBP4, RCN1, REC8, RECQL4, REL, RENBP,
RET, REV3L, RFNG, RFX8, RGN, RGS11, RIBC2, RIMBP3, RIMBP3B, RIMBP3C, RNASE1, RND3, RNF187, ROR1, RPAIN, RPAP2, RPH3AL, RPL15, RPL18, RPL26, RPL26L1, RPL28, RPL39, RPL39L, RPS15,
RPS25, RPS7, S100A6, SACK1H, SAT1, SBDS, SCARA3, SCARA5, SCART1, SCN11A, SCN9A, SEC22B, SELENOM, SEMA3D, SEMA5B, SEPTIN10, SERP1, SERPINB6, SERPING1, SH3BGRL, SHROOM2, SIRT3, SKOR1, SLC12A1, SLC12A8,
SLC15A2, SLC16A2, SLC17A8, SLC26A4, SLC27A2, SLC27A6, SLC29A2, SLC29A3, SLC35A3, SLC44A3, SLC5A12, SLC66A1, SLC7A5, SLC7A6OS, SLCO4C1, SLIT2, SMARCD3, SMIM10, SMIM10L2A, SMIM10L2B, SMIM12, SMIM8, SMPD4, SNF8, SNRNP35,
SNRNP70, SOHLH1, SORBS3, SORD, SOX12, SP140, SP140L, SPAAR, SPAG16, SPAG17, SPATA20, SPATA25, SPATC1L, SPHKAP, SPIDR, SPX, SRFBP1, SRRM3, STAT4, STAT6, STEAP1, STEAP1B, STK25, STK36, STOML1,
STPG1, STX1A, STX2, SULT1A1, SULT1A2, SULT1A3, SULT1A4, SUOX, SUSD2, SUSD5, SYCE1, SYCP2L, SYF2, SYT10, SYT17, TAFA4, TAS2R19, TAS2R20, TAS2R30, TAS2R31, TAS2R33, TAS2R36, TAS2R43, TAS2R45, TAS2R46,
TAS2R50, TBC1D13, TBCCD1, TCEA3, TCIM, TEKT2, TEN1, TEX12, TGM1, THUMPD1, TIFA, TIMM10B, TM2D3, TMED2, TMED9, TMEM101, TMEM126B, TMEM14B, TMEM14C, TMEM14DP, TMEM14EP, TMEM160, TMEM182, TMEM223, TMEM230,
TMEM234, TMEM254, TMEM50B, TMEM51, TMEM63A, TMEM74B, TMEM80, TMEM9, TMIE, TMOD3, TNFAIP2, TOGARAM2, TP53I13, TPM4, TRIM45, TRIM54, TRIOBP, TRIQK, TRO, TRPA1, TRPM3, TRPT1, TRPV1, TRPV3, TSNAXIP1,
TSPAN9, TSR3, TTC39A, TTC7A, TTF2, TTLL9, UBE2I, UBE2L6, UBLCP1, UBXN10, UBXN11, UCP3, UPK3B, UPP1, UQCRQ, USH2A, UTP23, VARS2, VEGFC, VEPH1, VILL, VPS33B, VPS4A, VTI1B, VWA2,
VXN, WARS1, WBP2, WBP2NL, WDR18, WDR31, WDR53, WDR73, WDR75, WDR86, WDR91, WIPI1, WNT5B, XKR8, XKR9, XRRA1, YBX3, YJEFN3, YWHAH, ZBBX, ZC3H8, ZDHHC18, ZDHHC21, ZDHHC3, ZDHHC4,
ZGRF1, ZIC1, ZMAT2, ZNF117, ZNF260, ZNF280B, ZNF490, ZNF496, ZNF595, ZNF692, ZNF708, ZNF716, ZNF718, ZNF726, ZNF728, ZNF732, ZNF780A, ZNF780B, ZNF786, ZNF880, ZNF90, ZNG1A, ZNG1B, ZNG1C, ZNG1E,
ZNG1F
